GO term: 3-demethoxyubiquinone 3-hydroxylase (NADH) activity
Species: Dictyostelium discoideum
Database: Gene Ontology annotations
Description: Catalysis of the reaction: a 5-methoxy-2-methyl-3-(all-trans-polyprenyl)benzoquinone + NADH + O2 = a 3-demethylubiquinone + NAD+ + H2O.
Identifier: GO:0160224
Synonyms: 5-methoxy-2-methyl-3-(all-trans-polyprenyl)benzoquinone,NADH:oxygen oxidoreductase (5-hydroxylating) activity
Parent terms: is a oxidoreductase activity, acting on paired donors, with incorporation or reduction of molecular oxygen, NAD(P)H as one donor, and incorporation of one atom of oxygen
Aspect: molecular function
Evidence codes: IBA biological aspect of ancestor; IEA electronic annotation

Genes annotated directly (1):
- coq7 (ubiquinone biosynthesis protein): enables, IEA; IBA
